# athymia

Organism: Mus musculus
Source: Mouse Genome Informatics, Mammalian Phenotype annotations of single-gene genotypes

absence of the primary lymphoid organ

Genes whose perturbation gives this phenotype (17):
- Aldh1a2 (aldehyde dehydrogenase family 1, subfamily A2): Aldh1a2<tm1Dll>/Aldh1a2<tm1Ipc> PMID:12563036
- b2b1941Clo: b2b1941Clo/b2b1941Clo
- Chrd (chordin): Chrd<tm1Emdr>/Chrd<tm1Emdr> PMID:12810603; Chrd<tm1Emdr>/Chrd<tm1Emdr> PMID:19247433
- Eya1 (EYA transcriptional coactivator and phosphatase 1): Eya1<tm1Rilm>/Eya1<tm1Rilm> PMID:10471511
- Foxi3 (forkhead box I3): Foxi3<em3Akg>/Foxi3<tm1.2Akg> PMID:37041148
- Foxn1 (forkhead box N1): Foxn1<nu-StL>/Foxn1<nu-StL> PMID:10878619; Foxn1<nu-Y>/Foxn1<nu-Y>; Foxn1<tm1Tbo>/Foxn1<tm1Tbo> PMID:8629026; 8 more
- Hoxa3 (homeobox A3): Hoxa3<tm1Mrc>/Hoxa3<tm1Mrc> PMID:1673020; Hoxa3<tm1Kth>/Hoxa3<tm1Kth> PMID:10688203; Hoxa3<tm1Mrc>/Hoxa3<tm2Nrm> PMID:20498049; 3 more
- Kat6a (K(lysine) acetyltransferase 6A): Kat6a<tm1Avo>/Kat6a<tm1Avo> PMID:22921202
- Mmp15 (matrix metallopeptidase 15): Mmp15<tm1b(KOMP)Wtsi>/Mmp15<tm1b(KOMP)Wtsi>
- Morc2a (microrchidia 2A): Morc2a<em1(IMPC)Wtsi>/Morc2a<em1(IMPC)Wtsi>
- Pax9 (paired box 9): Pax9<tm1Rbal>/Pax9<tm1Rbal> PMID:9732271
- Pole4 (polymerase (DNA-directed), epsilon 4 (p12 subunit)): Pole4<tm1(KOMP)Vlcg>/Pole4<tm1(KOMP)Vlcg> PMID:29754823
- Psmb10 (proteasome (prosome, macropain) subunit, beta type 10): Psmb10<Tub6>/Psmb10<Tub6> PMID:29654304
- Psph (phosphoserine phosphatase): Psph<tm1a(EUCOMM)Hmgu>/Psph<tm1a(EUCOMM)Hmgu>
- Six1 (sine oculis-related homeobox 1): Six1<tm1Kwk>/Six1<tm1Kwk> PMID:14695375; Six1<tm1Mair>/Six1<tm1Mair> PMID:12834866
- Tbx1 (T-box 1): Tbx1<tm1Dsr>/Tbx1<tm1Dsr> PMID:15469978; Tbx1<tm1.1Dsr>/Tbx1<tm1.1Dsr> PMID:15469978; Tbx1<tm1Pa>/Tbx1<tm1Pa> PMID:11242110; 5 more
- Vegfa (vascular endothelial growth factor A): Vegfa<tm1Pec>/Vegfa<tm1Pec> PMID:12539040

Identifier: MP:0000705
Synonyms: Absence of Thymus; absent thymus; athymic
Parent terms: is a abnormal thymus morphology
